# Chromosome UScaf3747

Organism: Sus scrofa
Source: miEAA, miRBase Chromosomes precursor

microRNAs (1):
ssc-mir-9795
